Naive B cells, Immune_plus
Homo sapiens, ScType database

Tissue: Immune_plus

Expressed markers (21):
- CD38 (CD38 molecule)
- SEC11C (SEC11 homolog C, signal peptidase complex subunit)
- PTPRC (protein tyrosine phosphatase receptor type C)
- HLA-DQA1 (major histocompatibility complex, class II, DQ alpha 1)
- IGLL5 (immunoglobulin lambda like polypeptide 5)
- DERL3 (derlin 3)
- VPREB3 (V-set pre-B cell surrogate light chain 3)
- FKBP11 (FKBP prolyl isomerase 11)
- HLA-DQB1 (major histocompatibility complex, class II, DQ beta 1)
- JCHAIN (joining chain of multimeric IgA and IgM)
- PRDX4 (peroxiredoxin 4)
- CD19 (CD19 molecule)
- CD79A (CD79a molecule)
- IgD
- SDC1 (syndecan 1)
- CD79B (CD79b molecule)
- TCL1A (TCL1 family AKT coactivator A)
- CD24 (CD24 molecule)
- PAX5 (paired box 5)
- MS4A1 (membrane spanning 4-domains A1)
- SSR4 (signal sequence receptor subunit 4)
